# Cell line expression cluster 29: Non-specific - Unknown function

Organism: Homo sapiens
Source: Human Protein Atlas

Genes (48):
ATPSCKMT, BRD9, BRIX1, C5orf22, C5orf34, CCDC127, CCT5, CEP72, CLPTM1L, CPLANE1, DAP, DNAJC21, DROSHA, ESYT3, FASTKD3, GOLPH3, ICE1, LMBRD2, MARCHF6, MED10, MRPL36, MRPS30, MTRR, NADK2, NDUFS6,
NIPBL, NSUN2, NUP155, OTULIN, OXCT1, PAIP1, PDCD6, POLB, PRKAA1, RAD1, RICTOR, RIMOC1, SRD5A1, TARS1, TENT4A, TMEM267, TRIO, TRIP13, TTC33, WDR70, ZBTB35, ZFR, ZNF622
